microRNA set: response to estrogen
Species: Homo sapiens
Database: miEAA, miRPathDB GO Biological process mature

microRNAs (13):
hsa-miR-29a-3p, hsa-miR-206, hsa-miR-127-3p, hsa-miR-9-5p, hsa-miR-27a-3p, hsa-miR-34c-5p, hsa-miR-4691-5p, hsa-miR-146a-5p, hsa-miR-126-3p, hsa-miR-196b-5p, hsa-miR-138-5p, hsa-miR-145-5p, hsa-miR-29b-3p
